Organism: Homo sapiens
Source: DisGeNET, all sources
Class: Disease or Syndrome

Score below 0.1, mostly text-mined (33):
- TNF (tumor necrosis factor)
- AGRP (agouti related neuropeptide)
- ARTN (artemin)
- CRP (C-reactive protein)
- IL10 (interleukin 10)
- CD14 (CD14 molecule)
- IFNG (interferon gamma)
- IL6 (interleukin 6)
- CD68 (CD68 molecule)
- CSF3 (colony stimulating factor 3)
- IFNA2 (interferon alpha 2)
- IL2 (interleukin 2)
- CXCL8 (C-X-C motif chemokine ligand 8)
- IL17A (interleukin 17A)
- IL18 (interleukin 18)
- CXCL10 (C-X-C motif chemokine ligand 10)
- KIR2DL1 (killer cell immunoglobulin like receptor, two Ig domains and long cytoplasmic tail 1)
- KIR2DS1 (killer cell immunoglobulin like receptor, two Ig domains and short cytoplasmic tail 1)
- KLRC2 (killer cell lectin like receptor C2)
- MPO (myeloperoxidase)
- NFATC2 (nuclear factor of activated T cells 2)
- NFATC3 (nuclear factor of activated T cells 3)
- S100A9 (S100 calcium binding protein A9)
- SLC2A1 (solute carrier family 2 member 1)
- TIMP1 (TIMP metallopeptidase inhibitor 1)
- ZNF629 (zinc finger protein 629)
- IL22 (interleukin 22)
- ZNF44 (zinc finger protein 44)
- ZNF436 (zinc finger protein 436)
- ZNF501 (zinc finger protein 501)
- ZNF569 (zinc finger protein 569)
- IL23R (interleukin 23 receptor)
- ZNF763 (zinc finger protein 763)

Disease: Immune reconstitution inflammatory syndrome [IRIS]
UMLS: C2976853
